Curated Gene Ontology annotations of one organism
Evidence codes: IPI physical interaction

biological process involved in interaction with host (biological process, GO:0051701)
- AC1 (Replication-associated protein): involved in, IPI with UniProtKB:Q0PCS3 in interaction with taxon 3702 PMID:22171001

Organism: Mungbean yellow mosaic virus-Vigna
